# Hoxc6 (homeobox C6)

Organism: Mus musculus
Source: RegNetwork

Targets (3):
Ncam1, Pbx3, Zfp503
